Cancer cell, Adrenal gland, Adrenal neuroblastoma
Homo sapiens, CellMarker 2.0

Cell Ontology: CL:0001064
Papers: Single-Cell Characterization of Malignant Phenotypes and Developmental Trajectories of Adrenal Neuroblastoma. Cancer cell 2020 (PMID 32946775)
Tissue: Adrenal gland
Condition: Adrenal neuroblastoma

Marker genes (2):
- PHOX2B (paired like homeobox 2B): experiment (PMID 32946775)
- SYP (synaptophysin): experiment (PMID 32946775)
